Organism: Homo sapiens
Source: Harmonizome dataset Pathway Commons Protein-Protein Interactions
Set type: interacting protein
Association: protein-protein associations from low-throughput or high-throughput protein-protein interaction data
Measurement: association by data aggregation

Genes (42):
SACK1H, MIF, FYN, VPS13B, CPS1, TSR1, GRB2, PGK1, LTV1, AHNAK, PYGM, CRY1, EIF4A1, NME1, NME2P1, STOX2, NCK1, PER1, AP2A1, AP2M1, PFN1, PPIA, CRY2, C1QBP, PER2,
HNRNPA1, RRP12, GAPVD1, GPI, PKM, RAN, DYNC1I1, PCBP1, FAM110B, CSNK1E, SNX24, ABL1, NACA4P, EIF5A, TAGLN2, TKT, MCC

Set: FAM110A
family with sequence similarity 110, member A.  (NCBI Entrez Gene Database, 83541)
Link: http://www.ncbi.nlm.nih.gov/gene/83541
